Set: Deoxycytidine
Organism: Homo sapiens
Source: Harmonizome dataset HMDB Metabolites of Enzymes
Set type: metabolite
Association: protein-metabolite associations by manual literature curation
Measurement: association by literature curation
Link: http://www.hmdb.ca/metabolites/HMDB00014

Genes (12):
- NT5C1B (5'-nucleotidase, cytosolic IB)
- APOBEC3G (apolipoprotein B mRNA editing enzyme catalytic subunit 3G)
- CDA (cytidine deaminase)
- NT5M (5',3'-nucleotidase, mitochondrial)
- NT5C3A (5'-nucleotidase, cytosolic IIIA)
- NT5C1A (5'-nucleotidase, cytosolic IA)
- DCK (deoxycytidine kinase)
- NT5C2 (5'-nucleotidase, cytosolic II)
- AICDA (activation induced cytidine deaminase)
- NT5E (5'-nucleotidase ecto)
- UCKL1 (uridine-cytidine kinase 1 like 1)
- NT5C (5', 3'-nucleotidase, cytosolic)
